Gene set: Sarcomatosis
Species: Homo sapiens
Database: Harmonizome dataset DISEASES Text-mining Gene-Disease Association Evidence Scores 2025
Description: A sarcoma that results_in the formation of numerous sarcomas or located_in various parts of the body. (Human Disease Ontology, DOID_7615)
Set type: disease
Association: gene-disease associations from automated text-mining of biomedical literature
Measurement: association by text-mining

Genes (30):
- EWSR1 (EWS RNA binding protein 1)
- WT1 (WT1 transcription factor)
- KIT (KIT proto-oncogene, receptor tyrosine kinase)
- NOA1 (nitric oxide associated 1)
- CD99 (CD99 molecule (Xg blood group))
- CD99L2 (CD99 molecule like 2)
- CALD1 (caldesmon 1)
- CCDC125 (coiled-coil domain containing 125)
- MME (membrane metalloendopeptidase)
- HTATIP2 (HIV-1 Tat interactive protein 2)
- ANO1 (anoctamin 1)
- JAZF1 (JAZF zinc finger 1)
- CD34 (CD34 molecule)
- CREB3L1 (cAMP responsive element binding protein 3 like 1)
- MYOG (myogenin)
- ATF1 (activating transcription factor 1)
- SYP (synaptophysin)
- HOOK3 (hook microtubule tethering protein 3)
- PHF1 (PHD finger protein 1)
- MEAF6 (MYST/Esa1 associated factor 6)
- SACK1E (scaffolding CK1 anchoring protein E)
- TLE1 (TLE family member 1, transcriptional corepressor)
- KIF25 (kinesin family member 25)
- SLFN11 (schlafen family member 11)
- SALL4 (spalt like transcription factor 4)
- MDM2 (MDM2 proto-oncogene)
- MUC21 (mucin 21, cell surface associated)
- MLF1 (myeloid leukemia factor 1)
- TP53 (tumor protein p53)
- NAB2 (NGFI-A binding protein 2)
